Transcription factor: ZNF660 (zinc finger protein 660)
Species: Homo sapiens
Database: DoRothEA, low-confidence levels D and E
Confidence scale: A (highest, curated) to E (lowest, predicted from motifs or co-expression)

Confidence E, positive mode of regulation (81):
- RAB36 (RAB36, member RAS oncogene family)
- TECTA (tectorin alpha)
- ZNF135 (zinc finger protein 135)
- DDX60L (DExD/H-box 60 like)
- EXOG (exo/endonuclease G)
- EID2B (EP300 interacting inhibitor of differentiation 2B)
- ZNF37A (zinc finger protein 37A)
- DSEL (dermatan sulfate epimerase like)
- ZC3H12B (zinc finger CCCH-type containing 12B)
- DTWD1 (DTW motif tRNA-uridine aminocarboxypropyltransferase 1)
- PABPC5 (poly(A) binding protein cytoplasmic 5)
- ZNF665 (zinc finger protein 665)
- TRPC1 (transient receptor potential cation channel subfamily C member 1)
- PHLDB1 (pleckstrin homology like domain family B member 1)
- ZNF354C (zinc finger protein 354C)
- NPR2 (natriuretic peptide receptor 2)
- FAM228B (family with sequence similarity 228 member B)
- HECTD2 (HECT domain E3 ubiquitin protein ligase 2)
- LRRC49 (leucine rich repeat containing 49)
- DPY19L3 (dpy-19 like C-mannosyltransferase 3)
- ZFP82 (ZFP82 zinc finger protein)
- CEP126 (centrosomal protein 126)
- APH1B (aph-1B gamma-secretase subunit)
- ZNF347 (zinc finger protein 347)
- ZNF583 (zinc finger protein 583)
- GPRASP1 (G protein-coupled receptor associated sorting protein 1)
- UBR1 (ubiquitin protein ligase E3 component n-recognin 1)
- TTC28 (tetratricopeptide repeat domain 28)
- CHIC1 (cysteine rich hydrophobic domain 1)
- NAP1L3 (nucleosome assembly protein 1 like 3)
- AP4S1 (adaptor related protein complex 4 subunit sigma 1)
- PKD2 (polycystin 2, transient receptor potential cation channel)
- ZBTB8A (zinc finger and BTB domain containing 8A)
- GPRASP2 (G protein-coupled receptor associated sorting protein 2)
- LRRC34 (leucine rich repeat containing 34)
- GABBR1 (gamma-aminobutyric acid type B receptor subunit 1)
- ZDHHC17 (zDHHC palmitoyltransferase 17)
- PRDM5 (PR/SET domain 5)
- ICA1L (islet cell autoantigen 1 like)
- ZNF25 (zinc finger protein 25)
- ZKSCAN7 (zinc finger with KRAB and SCAN domains 7)
- CNTLN (centlein)
- ZNF333 (zinc finger protein 333)
- TNRC6C (trinucleotide repeat containing adaptor 6C)
- ZNF662 (zinc finger protein 662)
- CASD1 (CAS1 domain sialic acid O acetyltransferase 1)
- PCDHB10 (protocadherin beta 10)
- TK2 (thymidine kinase 2)
- HNRNPA1L2 (heterogeneous nuclear ribonucleoprotein A1 like 2)
- MISO1 (mitochondrial inner membrane subdomain organizer 1)
- ZNF382 (zinc finger protein 382)
- MAP3K12 (mitogen-activated protein kinase kinase kinase 12)
- MDC1 (mediator of DNA damage checkpoint 1)
- HFM1 (helicase for meiosis 1)
- ZNF781 (zinc finger protein 781 (pseudogene))
- ZNF532 (zinc finger protein 532)
- USP11 (ubiquitin specific peptidase 11)
- DPY19L2 (dpy-19 like 2)
- DNAAF9 (dynein axonemal assembly factor 9)
- DZIP1 (DAZ interacting zinc finger protein 1)
- RTTN (rotatin)
- PRTG (protogenin)
- TCTN1 (tectonic family member 1)
- CCDC88A (coiled-coil and HOOK domain protein 88A)
- ZNF793 (zinc finger protein 793)
- USP51 (ubiquitin specific peptidase 51)
- FNDC3A (fibronectin type III domain containing 3A)
- ZMAT1 (zinc finger matrin-type 1)
- ZNF268 (zinc finger protein 268)
- WDR35 (WD repeat domain 35)
- LTBP3 (latent transforming growth factor beta binding protein 3)
- IFT81 (intraflagellar transport 81)
- DYNC2H1 (dynein cytoplasmic 2 heavy chain 1)
- ALG9 (ALG9 alpha-1,2-mannosyltransferase)
- RUNX1T1 (RUNX1 partner transcriptional co-repressor 1)
- ARMCX4 (armadillo repeat containing X-linked 4)
- MAGI2 (membrane associated guanylate kinase, WW and PDZ domain containing 2)
- TNS2 (tensin 2)
- ZDHHC15 (zDHHC palmitoyltransferase 15)
- ZNF544 (zinc finger protein 544)
- SENP7 (SUMO specific peptidase 7)
